Organism: Homo sapiens
Source: miEAA, miRWalk Pathways mature

microRNAs (153):
hsa-miR-128-3p, hsa-miR-181a-5p, hsa-miR-199a-5p, hsa-miR-744-3p, hsa-miR-424-5p, hsa-miR-331-3p, hsa-miR-340-5p, hsa-miR-324-5p, hsa-miR-26a-5p, hsa-miR-143-3p, hsa-miR-769-5p, hsa-miR-24-3p, hsa-miR-92a-3p, hsa-miR-449a, hsa-miR-149-5p, hsa-miR-346, hsa-miR-425-5p, hsa-miR-30a-5p, hsa-miR-361-3p, hsa-miR-330-3p, hsa-miR-155-5p, hsa-miR-1229-3p, hsa-miR-302c-3p, hsa-miR-15a-5p, hsa-mir-31,
hsa-miR-30e-3p, hsa-miR-30c-5p, hsa-miR-204-5p, hsa-miR-25-3p, hsa-miR-26b-5p, hsa-miR-34c-5p, hsa-miR-141-3p, hsa-miR-708-5p, hsa-miR-31-5p, hsa-miR-186-5p, hsa-miR-29c-3p, hsa-miR-34a-5p, hsa-miR-1226-5p, hsa-miR-196b-5p, hsa-miR-126-3p, hsa-miR-935, hsa-miR-93-5p, hsa-miR-125b-5p, hsa-miR-146a-5p, hsa-miR-454-5p, hsa-miR-19a-3p, hsa-miR-100-5p, hsa-miR-652-3p, hsa-miR-335-5p, hsa-miR-423-5p,
hsa-miR-192-5p, hsa-miR-149-3p, hsa-let-7b-5p, hsa-miR-218-5p, hsa-miR-7-5p, hsa-miR-203a-3p, hsa-miR-217-5p, hsa-miR-378a-3p, hsa-let-7c-5p, hsa-miR-423-3p, hsa-miR-200a-3p, hsa-miR-9-5p, hsa-miR-137-3p, hsa-miR-483-5p, hsa-miR-96-5p, hsa-miR-224-5p, hsa-miR-409-3p, hsa-miR-103a-3p, hsa-miR-615-3p, hsa-miR-145-5p, hsa-miR-33a-5p, hsa-miR-146b-5p, hsa-miR-622, hsa-miR-34b-3p, hsa-miR-877-3p,
hsa-miR-122-5p, hsa-miR-16-5p, hsa-miR-302d-3p, hsa-miR-21-5p, hsa-miR-449b-5p, hsa-miR-10a-5p, hsa-miR-216a-5p, hsa-miR-608, hsa-miR-193b-3p, hsa-miR-28-5p, hsa-miR-181d-5p, hsa-miR-433-3p, hsa-miR-296-3p, hsa-let-7g-5p, hsa-miR-215-5p, hsa-miR-330-5p, hsa-miR-221-3p, hsa-miR-1914-3p, hsa-miR-92b-3p, hsa-miR-151a-3p, hsa-miR-125a-5p, hsa-miR-223-3p, hsa-miR-744-5p, hsa-miR-17-5p, hsa-miR-500a-3p,
hsa-miR-29b-3p, hsa-miR-31-3p, hsa-miR-195-5p, hsa-miR-148b-3p, hsa-miR-1296-5p, hsa-miR-133a-3p, hsa-miR-484, hsa-miR-184, hsa-miR-376a-3p, hsa-miR-302a-3p, hsa-miR-877-5p, hsa-miR-375-3p, hsa-miR-320c, hsa-miR-1-3p, hsa-miR-324-3p, hsa-miR-222-3p, hsa-miR-377-3p, hsa-miR-342-3p, hsa-miR-181c-5p, hsa-miR-185-5p, hsa-miR-93-3p, hsa-miR-15b-5p, hsa-miR-320a-3p, hsa-miR-199a-3p, hsa-miR-200c-3p,
hsa-miR-497-5p, hsa-miR-373-3p, hsa-miR-34b-5p, hsa-miR-106a-5p, hsa-miR-302b-3p, hsa-miR-29a-3p, hsa-miR-183-5p, hsa-miR-532-3p, hsa-miR-101-3p, hsa-miR-139-5p, hsa-miR-27b-3p, hsa-miR-374b-5p, hsa-let-7a-5p, hsa-miR-20a-5p, hsa-miR-320b, hsa-miR-98-5p, hsa-miR-18a-3p, hsa-miR-196a-5p, hsa-miR-10b-5p, hsa-miR-451a, hsa-miR-30e-5p, hsa-miR-210-3p, hsa-miR-370-3p, hsa-miR-23b-3p, hsa-miR-124-3p,
hsa-miR-519d-3p, hsa-miR-766-3p, hsa-miR-106b-5p

microRNA set: hsa04660 T cell receptor signaling pathway
